Roseovarius sp. 217: curated Gene Ontology annotations
Source: UniProt-GOA
Evidence codes: EXP inferred from experiment

trimethylamine monooxygenase activity (molecular function, GO:0034899)
- tmm (Trimethylamine monooxygenase): enables, EXP PMID:22006322
